microRNA set: Cbln3
Species: Mus musculus
Database: miEAA, miRTarBase mature

microRNAs (24):
mmu-miR-10a-5p mmu-miR-10b-5p mmu-miR-1195 mmu-miR-1199-5p mmu-miR-1946a mmu-miR-1955-5p mmu-miR-290a-5p mmu-miR-292a-5p mmu-miR-297a-5p mmu-miR-298-5p mmu-miR-3082-5p mmu-miR-3089-5p mmu-miR-3090-3p mmu-miR-3102-5p mmu-miR-329-3p mmu-miR-339-5p mmu-miR-342-3p mmu-miR-362-3p mmu-miR-377-3p mmu-miR-5135 mmu-miR-546 mmu-miR-706 mmu-miR-709 mmu-miR-876-5p
